GO term: inhibitory synapse assembly
Species: Canis lupus familiaris
Database: Gene Ontology annotations
Description: The aggregation, arrangement and bonding together of a set of components to form an inhibitory synapse.
Identifier: GO:1904862
Synonyms: inhibitory synapse formation
Parent terms: is a synapse assembly
Aspect: biological process
Evidence codes: IBA biological aspect of ancestor; IEA electronic annotation; ISS sequence or structural similarity

Genes annotated directly (3):
- DAG1 (dystroglycan 1): involved in, ISS; IEA
- GABRA2 (gamma-aminobutyric acid type A receptor subunit alpha2): involved in, IBA; IEA
- LGI2 (leucine rich repeat LGI family member 2): involved in, IBA; IEA

Genes annotated directly: involved in, IBA (8):
- GABRA1 (gamma-aminobutyric acid type A receptor subunit alpha1)
- GABRA3 (gamma-aminobutyric acid type A receptor subunit alpha3)
- GABRA4 (gamma-aminobutyric acid type A receptor subunit alpha4)
- GABRA5 (gamma-aminobutyric acid type A receptor subunit alpha5)
- GABRE (gamma-aminobutyric acid type A receptor subunit epsilon)
- GABRG1 (gamma-aminobutyric acid type A receptor subunit gamma1)
- GABRG2 (gamma-aminobutyric acid type A receptor subunit gamma2)
- GABRG3 (gamma-aminobutyric acid type A receptor subunit gamma3)

Genes annotated directly: involved in, IEA (8):
- CLSTN2 (calsyntenin 2)
- GABRB2 (gamma-aminobutyric acid type A receptor subunit beta2)
- GABRB3 (gamma-aminobutyric acid type A receptor subunit beta3)
- HAPLN4 (hyaluronan and proteoglycan link protein 4)
- NLGN2 (neuroligin 2)
- NPAS4 (neuronal PAS domain protein 4)
- PLXNB1 (plexin B1)
- SRGAP2 (SLIT-ROBO Rho GTPase activating protein 2)
